# FOSL1 (FOS like 1, AP-1 transcription factor subunit)

Organism: Homo sapiens
Source: TFLink, small-scale evidence

Targets (11):
- ITGAV (integrin subunit alpha V): inferred by curator [TRRUST]; PMID 29087512, 23319049
- MAPK3 (mitogen-activated protein kinase 3): chromatin immunoprecipitation assay, inferred by curator [FANTOM4_via_DoRothEA, GTRD, ReMap]; PMID 16050810, 29126285, 27924024, 20211142
- MMP1 (matrix metallopeptidase 1): chromatin immunoprecipitation assay, inferred by curator [GTRD, ReMap, TFe_via_DoRothEA, TRRUST]; PMID 18802113, 29126285, 22458515, 27924024, 29087512
- EZH2 (enhancer of zeste 2 polycomb repressive complex 2 subunit): chromatin immunoprecipitation assay, inferred by curator [ReMap, TRRUST]; PMID 23116973, 29087512, 29126285
- ITGB3 (integrin subunit beta 3): inferred by curator [TRRUST]; PMID 29087512, 23319049
- CLU (clusterin): chromatin immunoprecipitation assay, electrophoretic mobility shift assay, inferred by curator [GTRD, HTRI, ReMap, TRRUST]; PMID 29126285, 10406964, 27924024, 29087512, 22900683
- GCLC (glutamate-cysteine ligase catalytic subunit): electrophoretic mobility shift assay, inferred by curator [HTRI, TRRUST]; PMID 16054171, 11912197, 29087512, 22900683
- IVL (involucrin): chromatin immunoprecipitation assay, electrophoretic mobility shift assay, inferred by curator [HTRI, TRRUST]; PMID 17882273, 10816578, 15790882, 29087512, 22900683
- MMP12 (matrix metallopeptidase 12): electrophoretic mobility shift assay, inferred by curator [HTRI]; PMID 12622720, 22900683
- PLAUR (plasminogen activator, urokinase receptor): chromatin immunoprecipitation assay, electrophoretic mobility shift assay, inferred by curator [GTRD, HTRI, ReMap, TRRUST]; PMID 29126285, 11234878, 16893520, 17510314, 27924024, 10471035 and 2 more
- SFTPD (surfactant protein D): inferred by curator [TRRUST]; PMID 10915785, 29087512
